Organism: Drosophila melanogaster
Source: FlyBase phenotype annotations (phenotypic class, or the anatomical structure affected)

Genes whose perturbation gives this phenotype (1):
- Sema2a (Semaphorin 2a): Sema2a<03474> PMID:9604933; Sema2a<03021> PMID:9604933; Sema2a<ex59> PMID:9604933

Phenotype: abdominal lateral oblique muscle 1
